# PMC3102637-1471-2105-12-99-S2.XLSX-11 Sigpathways In AA P 0 001-Unnamed 31 TEAD1

Organism: Homo sapiens
Source: Enrichr library Rummagene transcription factors
Set type: gene sets mined from supplementary tables of open-access papers
Resource: https://rummagene.com/

Genes (11):
GNAQ DIAPH1 ATF4 EDNRA HRAS EPHA1 AGTR1 GCNT3 ITGA9 GRIN3B KCNJ2

Study: PMC3102637
